MED12 (mediator complex subunit 12) (part 6 of 7)
Homo sapiens, GTRD 20.06

Method: at least one ChIP-seq meta-cluster of the factor in the promoter, -1000 to +100 bp from the transcription start site

Bound genes, continued:
RPS6KC1, ENSG00000238061, ZNF681, PLS3, HEY2-AS1, KAT6B, ENSG00000256500, WDR86-AS1, FHIP2A, ENSG00000267395, LINC01844, RCBTB1, RPAIN, CNTN1, SH2B2, ENSG00000259784, PARGP1, ENSG00000258689, SDCBP2, MAP3K20-AS1, ENSG00000279584, NFATC2, ABCC11, RN7SL446P, SCAMP4,
USP45, LINC01926, AL445493.3, TUBB2A, LOC105371240, AIFM1, COMMD6, SLC2A9-AS1, ENSG00000256100, ZNF696, SMAD5, CYP2U1, GBA2, ENSG00000274259, HNRNPU, EPM2A, VGF, IGHV1-18, ENSG00000270024, MAPK3, CD276, ENSG00000262660, ZNF474-AS1, MBTPS2, C21orf91,
RAMP1, CCDC159, CLUHP3, GNPDA2, MIR548AQ, PHYH, MARCHF8, TOR2A, DPYSL2, TMEM243, RMI2, CGGBP1, ELOA3D, FTSJ1, NRIP1, ENSG00000250174, DNAJB11, CEP112, LINC02225, IDH3G, ZBTB26, SMIM20, ENSG00000258048, ADAP2, BLOC1S2,
ENSG00000270997, SH3BP2, SYP, BMI1, FXN, MED23, FAM117A, ENSG00000227068, PUM2, SH3BGRL, PEAK1, DYNLL2, MIR6736, TUBB6, PLA2G6, ZNF710, LOC124900192, LINC00847, AC026726.1, ENSG00000259288, DNAJC19, CD24, AC091979.1, NMD3, RPL17-C18orf32,
C2orf42, SNAI1, ENSG00000259280, CCDC107, NOTCH2, LOC105372480, NR0B2, HMGN3-AS1, ST6GALNAC4, RECK, BCDIN3D, ARL15, MIR760, PNRC1-DT, SGCZ, KRT5, ZNF674, PPP1R3F, PIK3CA, ZFP41, CIMAP3, MCF2L, ZBTB11, ACTR3B, AC080013.5,
ENSG00000275945, ABCB5, DMAP1, ENSG00000237854, AC024681.2, VRTN, MIR6508, RPL17P52, LMTK2, CCDC91, AC064836.3, ARID2, EPC2, AL133499.1, SPTLC1, AC090559.2, MT-ND3, ENSG00000262587, CHP1, RAB13, NOVA1, PSMB7, MT-TN, LOC102546299, MIR4437,
ENSG00000230309, LDAF1, CDPF1, MOB3C, AC087164.1, AL590714.1, VIM-AS1, CABLES1, RN7SL124P, MIR1302-3, ZNF354B, AC007991.3, MIMS2, ENSG00000196605, NRAD1, IL18, ADAMTS4, CTSO, CYRIA, GNPDA1, NMUR2, ATP5MC3, ENSG00000279881, CASC18, HERC5,
R3HDM4, WDR31, ALG5, AL365356.1, COX17, LOC107986178, BCAN-AS2, SRD5A3-AS1, CASP7, EML2-AS1, ENSG00000223458, WDR41, DCAF12, IFT46, UBE2I, RPLP2, AC093904.4, AL122017.1, H3C6, MIR548AU, ENSG00000185168, GNPTAB, UBXN10-AS1, ENSG00000281162, BHLHE41,
ENSG00000257135, AC004471.1, MIR4674, MX2, ENSG00000279683, CHID1, ENSG00000270332, DDX42, ENSG00000231154, HDAC11-AS1, DENND2D, MT1E, C2CD5, ZBED8, ENSG00000255513, RASSF3, RUSF1, METAP1, ENSG00000273654, ENSG00000270982, COL21A1, ZNF689, ENSG00000223546, USP42, RNU6-1043P,
CATSPERD, MRNIP, LINC02424, GRIA2, ACTG2, ZNF418, SMARCB1, MIR7-3HG, ENSG00000176998, SH3RF2, ENSG00000256004, XRN2, H2AC15, HOMEZ, FENDRR, MMAB, CYFIP1, ANG, ZNF692, C4orf46, AL050403.2, TMEM255B, RBM26, ENSG00000228393, ZMPSTE24,
MAML3, CDRT4, UNC5D, NBEA, GUCY1A2, H3C12, ENSG00000165121, CENPK, PHLDB2, MMP10, AC008080.3, ENSG00000233170, ZNF217, DUSP18, SNORD55, ENSG00000280304, KNTC1, PLA2G4E-AS1, RPL32P27, IBA57, MIR6799, HLA-DPB1, PANK4, AC096642.1, ENSG00000254286,
IFT122, TMEM169, ENSG00000227671, H2AC10P, ENSG00000278982, AATF, ZMYM3, AC093904.1, AP001363.2, AC062004.1, ENSG00000269473, ZFP64, TP53, TMT1B, ARHGAP25, ENSG00000231331, AL592146.1, PLA2G15, TRRAP, RNA5SP103, FAM131B-AS2, ACVR1B, ODC1, GAMT, ITGB3BP,
QTRT1, ENSG00000227203, SLF1, POLG2, MBD3, ENSG00000260156, ENSG00000228737, FOXC2, C1QTNF2, TRIM45, TMEM139, OTULIN-DT, AL031432.1, SRR, ZDHHC5, MTARC2, UCA1, PDCD4, PLCZ1, DLC1, FAM156A, LOC100996437, FOXL2NB, ZNF45, MED28,
AC005921.2, ZRANB3, SFT2D3, RHOT1, ZC3H15, SMIM2-AS1, NEO1, LRATD1, LRRK1, RPS14, MIR3173, ZNHIT3, NME5, TANGO2, FAM124B, FBXW9, C11orf71, DHX40, CDCA5, CPEB2-DT, ESR1, SLC35A2, SCARF1, FBXL5, ZNF232-AS1,
MYC, ARPC4-TTLL3, SMYD3, DHRS1, PHF21B, ZNF737, AL359182.1, ENSG00000251569, JPT1, GOT2, LOC105378482, FKBP10, NHERF1, WAS, FAM3A, CSGALNACT2-DT, FGFR1, RASGRP2, ENSG00000279604, RN7SL432P, HAL, HDAC6, AC023034.2, LINC02615, FSD1L,
ENSG00000239523, RPS3A, ZNF772, ZSCAN22, PODXL, SEC23A-AS1, FLNA, MUC12, RCN3, MIR4519, GPR33, ZNF432, AC008750.5, HIGD2A, CSNK1E, C1QTNF7-AS1, CEP19, ENSG00000243304, C1QTNF7, KIAA0040, DALRD3, DPCD, AP003071.4, LINC02845, VAV3,
OSGEPL1, PPEF1, RMDN1, RPL31P10, ENSG00000229462, SPOCK1, SLC30A1, ENSG00000236445, ENSG00000249650, AC025287.2, NCOR2, TAX1BP1, ENSG00000261420, AP005432.2, AQP5, PRAC1, ENSG00000272692, ENSG00000228318, ENSG00000279373, AL596094.1, RNY1, ANKS1B, VPS13C, SEZ6, LOC105371773,
ZBTB33, IRF3, ENSG00000274396, CTBP2, CSMD3, GAL3ST1, ACAA2, ANKRD42, UTP4, FAM43A, MMRN2, MYO7A, SEPTIN7P12, AHCYL1, ALDH1A2, FAM171A2, LINC01176, DRC9, ENSG00000267475, IDE, MIPOL1, ARMC5, MAMLD1, ST6GALNAC5, ENSG00000234695,
DESI2, RNU7-27P, ENSG00000105793, RIN1, AL031666.3, MANEA, ENSG00000226853, LOC124909446, FBXO7, LINC00664, ETNK1, MRPS16, STRN, NT5E, PRMT6, SNX25, ZNFX1, C19orf44, AADACP1, RING1, DDX19A-DT, NFAT5, AC079790.1, DEPDC7, EVPL,
FUNDC2, CFAP221, P4HTM, RC3H1, H2AJ, ABHD6, XPR1, ABHD17B, LOXL2-AS1, NEURL2, NUDT16L1, ENSG00000279988, HLA-DPB2, AC117394.2, SLC28A2-AS1, AC093503.1, ENSG00000258086, ENSG00000204110, AL157871.5, AC100801.1, ARHGAP26, ATP11C, MYOZ2, ENSG00000230438, AC099552.3,
CTDNEP1, C17orf58, ZC3H12A, C2, ZFAND4, LARS1, ATP1A1-AS1, DYNC1I2, CARD19, LOC105372705, TTC14-DT, HNRNPA0, DGAT1, COG7, RNF25, PACC1, UBXN4, TOP2A, POU2F1, SEC13, ENSG00000243491, ZSWIM4, F2RL3, PSMD14, CLBA1,
RPA1, CMTR2, CRLS1, ENSG00000253882, CFAP300, OSBPL9, AP002358.1, ENSG00000258457, ADGRB3, DCLRE1B, SPRYD4, TPST1, TNFRSF10D, ENSG00000203498, CFAP184, JAG1, EFHD2, CPVL-AS2, TFPT, HOXD1, LINC02569, RNF169, NR2C2AP, KIAA1191, ZNF518A,
NYAP1, RNF185, ALDH1A3, CLCN3, AL023803.3, CBX2, XXYLT1-AS1, GALNT4, CTXN1, TBC1D15, GTF2I, SBNO2, FOXN3, DACH1, DYNLT2, AC002310.4, LINC02831, PARP9, RNF5, SLC27A3, ENSG00000253477, GMEB1, ENSG00000258476, AL354919.2, RXYLT1,
UBASH3B, MIR532, STXBP3, HJURP, ENSG00000259665, ZNF614, NAT2, ENSG00000261071, RAB23, SUPT4H1, TRPM1, GTF3C2, MAVS, CENPA, RNA5SP21, ENSG00000115239, C17orf75, Z99572.1, MYO1B, RPS3AP25, ABCA1, AL356055.1, ENSG00000267952, HTRA4, AL352984.1,
CPQ, CEP250, CITED1, EMP1, LOC105375750, JMJD6, SEC31A, TMEM258, COL15A1, ENSG00000230457, ADGRG6, COL5A2, LINC02909, NFU1, AC135178.4, SLC25A5P5, RNMT, NICN1, PRDX4, ZNF566, AC092143.2, NOL8, CNIH4, MICOS13, SPCS3-AS1,
AC092332.1, UNC13B, ENSG00000240006, LOC124900399, CAMK1G, RNA5SP413, ENSG00000272741, YIF1A, MST1, RUSC1, ALDOA, SLCO3A1, ZNF436-AS1, NOC3L, LIAT1, APOH, EIF4ENIF1, AC078846.1, UBE2Q2P2, KLF7, INSIG2, AC023421.2, SHCBP1L, LILRB3, PPT2,
ENSG00000233797, LINC01553, DBF4, ANKRD13C-DT, TM2D3, TLNRD1, ENSG00000226912, AC074032.1, ADTRP, TXK, CFDP1, WASHC2FP, ENSG00000257921, TBX3, ZNF22, ATF7, TEAD2, ENSG00000281501, AC084082.1, LDLRAD4, SYNGR4, SPTBN2, PDZD2, TMED9, MDGA2,
RN7SL493P, ULK1, ENSG00000280040, ENSG00000258404, STAU2, AL139807.1, LRFN3, RNA5SP474, HSF1, DRC10, DEAF1, TUBA3FP, GRIPAP1, TNFAIP1, GAD1, ENSG00000266794, SKA1, ENSG00000167807, ORMDL2, ELAVL1, CCDC14, MDH1, PGBD4, OSGEPL1-AS1, EDNRA,
LRRC28, PSMA2P3, RFTN1, C9orf163, ENSG00000236278, PCSK1, HCCS-DT, ENSG00000228687, AL031775.1, GAA, AL138831.2, KLF13, ENSG00000278830, GJA1, EFTUD2, GUSBP2, TPCN1, LINC02068, PNPLA6, SLC17A2, PRDX6, AC093248.1, SVIP, PCNX3, CCDC69,
NUP88, LTC4S, CHIC2, PHF11, ARMC8, LINC01353, ACVR2A, TGDS, GOT1, ZNF430, RNU5D-1, PSMG3, PPP1R37, AP006219.1, CNOT3, CYLD, TTYH3, TAF1C, ZNF483, ENSG00000272752, CNTRL, LOX, BIN3, PET100, CALCR,
WASHC5-AS1, TAOK1, ENSG00000259775, NR2F1, IDH3A, ITSN1, ENSG00000213104, PYCR1, EGR2, ENSG00000250299, ENSG00000249747, POLD1, CLYBL, LDLRAD4-AS1, NUDT9, AURKB, ZNHIT1, FRS3, AL645939.4, TUBA1B, TMF1, RCE1, MCAT, UBTFL7, TMEM126A,
TSLIG3B, ELANE, RN7SL444P, DHCR7-DT, DRC12, BCAT1, PMS2CL, BANF1, DUT, MIR4285, H2AX, ENPP1, ENSG00000232675, CRISPLD2, E2F6, FAM20B, USP37, LOC105375753, EIF5B, FBXW10B, TDP2, OR55B1P, MBTPS1, CEP76, IRX3,
H2AC11, WDR46, FLJ13224, PARD6B, PPP1R13B, RNU6-755P, RNU6-1029P, IPO9-AS1, LYPD1, PLPBP, TNPO1, RNU7-41P, AOX1, LARGE1, HMG20B, ZNF90, PAPOLG, LOC101927661, NSMCE1, CIMIP5, SNORD74B, FANCA, BRAF, USP28, MED13L,
SLC26A3, KLHL41, CYP4B1, ZNF321P, RAB39A, AC022098.2, MPI, ZBTB38, GLUD1, RPS2, RADIL, CRX, ENSG00000279576, MTHFD2, C8G, QARS1, ST7-OT4, ARNT, CEP162, PEMT, MTND1P15, CRTC3-AS1, VASH2, PAXBP1, RAP1B,
TMEM53, ENSG00000279362, ARHGAP11B-DT, ENSG00000267986, ZNRF2, SURF2, ENSG00000227910, ENSG00000228293, NR1H5P, NDFIP2-AS1, SLC41A1, FSCN3, ENSG00000225264, MAP4K4, ENSG00000261459, KIAA1614-AS1, ALG2, ZNF281, AC015802.4, MAST4, RBM38, AF111167.1, RABIF, ZNF559-ZNF177, SPIN3,
LAMTOR4, ATP1A1, HAVCR2, STAT5B, PIGO, RSPRY1, TJP1, RNU4ATAC11P, SNHG7, DVL1, SLC25A5-AS1, ZNF132, ENSG00000224836, AC118658.1, RNF19B, AFF1, MIIP, CREBZF, ENSG00000230022, AQR, ENSG00000260795, CBX1, SLC6A12, PSMA4, TMEM147-AS1,
LOC105376805, LINC02098, RPL37A, SNRNP70, ABCC10, ENSG00000281656, ENSG00000226435, ENSG00000238221, ENSG00000256810, PFN2, ENSG00000200895, ASB16-AS1, SMARCD2, RWDD4, NEGR1, RPL13, MAPK10, SLC39A8, KCTD2, ADAM32, PPP4R3B-DT, PINX1, ENSG00000226819, AFG1L, RNGTT,
THOC3, PLK4, DCXR-DT, ENSG00000274760, GPER1, DCUN1D2, KIF21A, ENSG00000272721, SHC1, NIPBL, UGP2, FIBP, CHRAC1, LINC02541, RASL11A, H4C4, SKA3, SELENOK, IL17RC, ZNF700, H1-9P, SEPTIN8, BEX4, RPS21-DT, AL512604.3,
ENSG00000250264, EIF3G, TRIM69, GSTA4, AC090630.1, ZBTB41, TMEM143, ENSG00000241723, HLA-A, ZNF565, ENSG00000259171, NELFA, EPHX1, RCCD1, PHKA2, CD93, ENSG00000259375, COX5A, FAH, POLA1, CHKA, TXN2, ENSG00000283618, RAB8A, SULT6B1,
AC026108.1, ANK3, IMPA1, H2BC13, NOL7, ENSG00000253676, SNX24, LINC00618, B9D1, ATXN7L3, PPP1R13L, WDFY3, ZNF438, VPS53, LINC01742, ENSG00000237301, RNF34, ATP5MJ, ENSG00000219163, NBN, HERC2P2, HAPSTR1, LOC105372703, FAM86C2P, OXLD1,
PRELP, EIF2B5, SNHG1, GUK1, CAMK2N1, BLOC1S3, ENSG00000258711, YEATS4, D2HGDH, MSH6, ZNF484, RPL15P11, ENSG00000272104, PLK3, ENSG00000279742, RHPN1, SPATC1L, TMEM140, LOC124903629, ZNF639, JMJD7, KBTBD13, AP2B1, PIP4P1, VDR,
ELAPOR2, AC009309.1, MCM3AP, ZNF276-AS1, AC138932.5, RABEPK, HNRNPC, TUBGCP3, NAGLU, NDUFV2, GLRX5, RNF40, ADPGK, DDHD2, B3GALT6, APH1A, MED27, MIATNB, FH, SRP14-DT, AGPAT2, CFAP97, PINK1, ZMYM4, TBC1D14,
ENSG00000255465, GTF2F1, CS, TCTN2, PRM3, TENM4, ENSG00000276680, COMMD2, TPRKB, DYRK3-AS1, MARCOL, TCF3, CYB5D1, SUPT16H, GPT, RTBDN, SNORA26, ARG2, ZMYM2, AP003476.1, ARIH1, HECTD4, TMPRSS4, ATXN1L, PARD6G-AS1,
FNBP4, ENSG00000257052, TM4SF19, ENSG00000174840, SLC5A2, LINC02843, ORC5, YBEY, RPL5P11, RPL39, LINC02762, MYO15A, NUP98, ENSG00000273066, AL138895.1, MVB12A, AC093620.1, CIAO2A, ARGLU1, TADA1, GMFB, ATAD3B, PCHILR, LCA5L, FAM151B,
ENSG00000198948, ATOSB, MAP9, AC018362.2, RALY, COX19, RUMY2, MIR4479, GART, UGT1A1, RNU6-615P, PDF, AC124067.4, TBC1D25, SYTL3, CTXND2, ENSG00000278334, TIMM8A, ZNF763, USP22, ITPK1, AUNIP, JARID2, SLC39A11, AC100830.2,
ZBED5-AS1, MBD1, MIR4693, TXNDC11, AJ011931.1, ENSG00000234272, CHST11, CNNM2, DENND4B, NOL6, EXOC3, SEC24C, FOSL2, MFSD12, FPGT-TNNI3K, KAT2A, FER1L6-AS1, FEN1, AC103591.3, PQBP1, NT5DC3, ENSG00000256966, PTCD1, UHRF1, HBEGF,
CEBPA, CSF1, SLAIN2, MTFR1, SHKBP1, ENSG00000271495, MCM3AP-AS1, AC087289.5, ENSG00000247199, FOLR1, AC090970.1, ARHGAP17, PLPP3, AC005759.1, ARF5, ARHGAP42, EOLA1-DT, TAB3, PTX3, AC099550.1, CNBD2, ZNF180, AC027801.4, ZFP1, AK1,
KDSR, BLTP3B, PGRMC1, MCM7, ANKRD6, ADAMTS19, CBL, IKBKE, LNCOC1, ENGASE, USP2, CAMK1, ENSG00000273129, SLAMF7, AC087752.3, WEE1, BTG2-DT, PIK3R2, REV3L, TCAF1, CDC26, BTG1, TRIP6, SLC39A1, MAFG,
TRNT1, TACC1, ETFDH, RAD9B, MYO9A-AS1, MIR4638, ENDOG, PHF5A, VOPP1, AC018653.1, TENM4-AS1, USP20, TET2, YPEL2, CHST7, ZNF79, ENSG00000258503, ZC2HC1A, MIR4515, TRIM5, RBAK, IL20, NPC1, MRRF, PFKFB2,
ENSG00000111850, TMED1, ZDHHC23, PSTPIP2, PRPF18, RABGAP1, LINC03143, TIMM8B, NIPSNAP2, PDLIM3, ZNF77, AARS1, HM13-IT1, MPZL1, LAMTOR5-AS1, SLX4IP, ZNF454, AC078929.1, ENSG00000254182, RNA5SP411, PTPN4, SKAP1-AS2, HDGFL2, ENSG00000265008, SNORD104,
ZC3H3, HK2, LOC101929657, ARFIP1, ZNF709, ARHGAP29, ENSG00000271538, SNORD26, KDM7A, ENSG00000267416, SLC25A3, ZNF354A, RPS21, PPA1, HNRNPR, ENSG00000255669, AC127496.5, ACTR5, ENSG00000253917, BRAP, TSPAN1, ENSG00000254483, PRR15, CELF2-AS2, RNU6-322P,
TRAJ41, MAU2, RPS6KA2, AL662884.1, ENSG00000214145, SAV1, MEDAG, TRMT1L, HSPA14, PSME3, AC093523.1, TRAJ23, NRF1, SFXN3, ENSG00000238275, WAC, ENSG00000272693, SERTM2, CDK19, DENND5B-AS1, SLC12A8, LMBR1L, ZNF706, LINC01007, ENSG00000279144,
CCNE1, ENSG00000283108, LOC100420066, ENSG00000256030, PANK3, TXNL4A, DENND2A, LINC01455, ENPP4, APOOL, RMI1, ENSG00000258694, AC008149.1, AC092634.4, ENSG00000253364, SRGAP3, ENSG00000238268, MOAP1, AC090023.2, ENSG00000228430, MPP2, FASTK, MYOM3, LIPC-AS1, ACACB,
SGF29, ENSG00000224358, CASP3, SLC27A1, HAX1, ARHGAP28, TUBB, BHLHE40, PARS2, RPL21P18, PBX1, SYNE1, PSMD14-DT, TTC17, ZNF517, TEX2, ENSG00000260729, DKKL1, PIGX, KLHL20, RND3, ENSG00000235813, JPT2, AC005837.4, PTP4A2,
LSM5, CFAP69, AP001476.3, POLR2I, TNIK, PMF1, UBE2F-SCLY, ENDOD1, DDX10, PSME4, LINC00540, CLDN15, SSTR1, AC117383.1, TRIM23, AC091962.1, DCAF8, AIMP2, ENSG00000236035, ISL2, PON2, ENSG00000253567, NIP7, GIT2, CDKL5,
RNY1P1, CDKN1C, YJU2, PLEKHO1, NEURL1-AS1, TTC6, CHI3L2, AC005912.2, AC137590.2, LPGAT1-AS1, FOLH1, LOC107984643, ENSG00000272502, RERG, ENSG00000244573, MTHFD1L, DEPDC4, SNHG25, UFD1, ENSG00000243583, RBAK-RBAKDN, PHLDB1, GGCX, LINC02205, IFFO1,
ENSG00000279478, CCDC71L, AP5Z1, HLA-B, ZNF17, FMO4, BANCR, ADGRL2, AC135371.1, ENSG00000205534, MTERF3, SGO2, GPC2, DDX47, HCG25, CEBPD, NDUFAF3, SLC71A3P, MAPK1IP1L, AMBRA1, GIMAP1-GIMAP5, AC023790.2, ENSG00000269110, SNHG8, SNRPE,
MAFA, YPEL5, SSH2, MPEG1, AC005253.1, INSIG1, AC010198.1, ENSG00000279631, FAAP20, TPM4, KLC4, AC091212.1, HSD11B1L, AL117335.1, LARP1BP2, RPL34P1, MTMR11, UBAP2, ENSG00000225969, AC006483.2, SH2B3, RNASEK-C17orf49, NDUFB5, ENSG00000253819, ENSG00000279322,
AC005972.3, ENSG00000231228, MRPS25, SARM1, ERP44, AC090186.1, UBE2D2, ENSG00000233723, RSAD2, LINC01592, ENSG00000225561, PLAC8, PI4K2A, ENSG00000177337, NEURL1B, CACFD1, SLC40A1, HYCC2, ENSG00000236146, CPSF3, SYT12, ENSG00000258537, KYAT3, NUCB2, CPS1,
EIF1, FAM86HP, IL15RA, ASB8, EMCN, INTS10, ADPRS, SLC35D1, LINC01817, ZFPL1, ENSG00000259712, OPA3, BRMS1L, SPARC, GANC, DRC2, FAM133A, FBXO34, ANKRD42-DT, AC026780.2, MCRIP2, C9orf78, LOC101927609, TESPA1, ENSG00000237864,
FAM219A, TRAJ26, COQ2, RPL31P25, UNG, CMAHP, SH3BP5L, RNF26, AC007952.4, LRRC57, ENSG00000273571, GNL3L, ENSG00000177418, TANGO6, LINC02039, ENSG00000267472, ENSG00000257355, PRSS12, LINC02614, AP1G2, GSTM2, GSR, CTNNA1, ENSG00000260910, GPR158,
CD164, RPL6P28, CNTNAP2, DTWD2, GPBP1L1, ENSG00000272162, UPRT, FBXL13, ENSG00000224311, AC018767.2, AC073626.1, CPAMD8, MIR3170, RPL17P2, MT-TA, GATAD2A, ENSG00000261215, POLR2F-AS1, LOC100419293, CSGALNACT2, NMT2, ZNF69, EFHC1, FKBPL, DNALI1,
HRCT1, CRLF1, MELTF, ZXDC, MTA3, RNF168, RNU4-1, CNTROB, ARHGEF39, CLPP, C9, ATRNL1, PPID, ENSG00000258590, TCF7L1, ATF4, ENSG00000228174, KLF4, KCTD5, PRMT5-DT, KLHL22, AC015911.2, DISP1, IMP4, ENSG00000218018,
RIOK2, AC069079.1, TIFA, OIP5, ZNF444, PSMB4, CENPU, ARHGAP1, KRTAP5-AS1, ZNF341-AS1, FKRP, HDIP1, DCLK2, MIR17HG, NEK1, ELN, YAF2, AC005089.1, RPL5, UBC, BZW1-AS1, TFEB, XPO5, KPNB1-DT, CSPP1,
LINC03002, LOC100130137, ENSG00000245112, MED12L, MIDEAS-AS1, AC026474.1, DCAF7, CCDC182, LNC-LBCS, AP000769.2, TOLLIP-DT, VCAN-AS1, ENSG00000260219, LINC02652, AC131391.1, TOMM20L, RASSF5, SIN3B, PIF1, ENSG00000272663, CHAF1A, ZNF667, ENSG00000267120, BRK1, TNPO2,
SAP130, ENSG00000256073, KCNE4, RPS15AP4, COX20, C11orf97, AC126763.1, DLGAP1, ATF5, TMEM178B, FAM86EP, SRSF5, PPP1R7, GBP2, PRKRIP1, ZNF317, DAGLB, ZBTB6, TTC24, ATP8B1-AS1, ZSCAN18, ENSG00000262302, SLC26A7, EPN2-AS1, CDC50A,
MIDEAS, THAP9-AS1, SRSF2, SPAG9, RNU6-212P, TAMALIN, FPR3, DDX60L, NIPSNAP1, NAB2, DNAJC1, AC010504.1, ENSG00000280400, PEX39, AL449266.1, ALDH1L1, RPL34-DT, MMACHCP1, ENSG00000272205, SOX12, ZNF875, LINC02289, UQCRFS1-DT, ENSG00000237453, USP47,
AC011455.1, CAT, SELENOOLP, RPLP0P2, SLK, DENR, RBM43, GINM1, TREX2, C1orf198, CDYL, PPIL1, VPS13B-DT, CHCHD7, CAB39L, NKILA, CENPL, RMC1, ZNF426-DT, ENSG00000280143, LARP1B, ENSG00000230840, CDC25B, ERMN, RNU4ATAC,
RN7SL600P, LINC02984, AC092120.1, PAPLN, ENSG00000257489, CFAP126, TACC3, KLHL21, ZNF691-DT, AC074135.1, ZNF589, POM121L13P, ARHGEF3, VCP, ADAMTS12, AL590068.1, NR4A3, ITGA9-AS1, ENSG00000273270, RARA, SRSF9, TATDN2, ENSG00000239559, DCTN5, EIF3K,
LARP7, ZNF491, SYCE1L, RUNDC1, NOSIP, Y_RNA, LAT2, ITGAE, ZCWPW2, NDUFS1, ZC3H11D, TRAPPC2L, IGSF11, ENSG00000250061, DCAF13P1, LIMK1, GET1, SLC12A2, PSPC1, C10orf88, MAP2K4, RNA5SP357, LINC01480, OTUD6B, ZNF236,
ATP10D, DCTN1, GCLM, MPPE1, MCM8, AC068295.1, KBTBD2, ZNF747, LINC01583, ENSG00000257800, ODAD4, OAS1, IFT22, AC068389.2, TOMM6, CYCS, ENSG00000280138, RPS15AP29, DOCK9, TARS2, AP001107.5, POLR1C, UTP25, DEFB130C, G2E3,
ENSG00000279183, ARL8BP1, DENND2B, OLFML2B, ENSG00000267737, RN7SL448P, THG1L, BCCIP, LINC01619, ENSG00000226243, H3C4, MIR6731, LRRFIP1, CC2D2B, SP4, RPL32P4, MT-TH, NR2F1-AS1, THAP7-AS1, SSRP1, DYRK1A, EED, ENSG00000254140, AC108863.2, AL807740.1,
OTUD4, IFI35, AC116348.1, RN7SKP68, ENSG00000271855, ENSG00000213210, ENSG00000235501, CKLF-CMTM1, ENSG00000227118, STUB1-DT, CACNB2, MBD2, TUBB3, HDLBP, AC099811.5, HRAS, RPS29, AC011500.3, TKT, TLCD4, ZNF267, HUWE1, ENSG00000205414, VCPKMT, MFSD2A,
USP24, PRPF3, ABCB6, DMTF1-AS1, LCLAT1, ENSG00000231793, DUSP10, ZCCHC7, RPS20P29, PHB2, ZNF556, ZSCAN25, ENSG00000235060, ENSG00000249776, SLC7A7, UBR3, RNU1-52P, PAPSS1, CDC20, RN7SL634P, IFITM2, SDHAP2, DUS3L, PYCR3, LINC02410,
TTC41P, GID4, SYF2, RNA5SP237, KIAA1217, MIR7-3, ANKRD10, OSMR, PRRT2, GLRX2, KDELR2, USP7-AS1, ESD, BAD, NCAPH, AL137027.1, H2AC25, NEIL1, GADD45B, IARS2P1, TIMP3, ENSG00000258704, ENSG00000259080, ALDH1A3-AS1, SPPL2B,
EXOC5, FAM222B, RELL2, AP001267.1, GPAA1, ODR4, METTL3, NIM1K, ENSG00000280734, ENSG00000257680, TMCC1-DT, AC103996.3, ENSG00000259269, MALSU1, NBPF25P, AL031665.2, AC027117.1, AL139383.1, ENSG00000278999, RGS3, ENSG00000269749, RNU6-900P, PPM1L, RNF13, SLC66A3,
ZNF680, IL17RD, ENSG00000258311, USP35, COA7, IL19, CHCHD2, AC005162.2, RPS13, HCN4, DCAF6, HEY1, METTL15, ENSG00000230710, HNRNPH2, PANK1, CEP43, MGST3, ENSG00000258595, ENSG00000273961, H2AZ2, BBOF1, ENSG00000280537, ACBD7, NIPA2,
TAB2, E4F1, SGIP1, ZNF524, PANX1, ENSG00000260430, BTF3, RAD51AP1, HEATR5A, ZNF335, NEMP2, IQGAP1, MAP3K8, PPIB, CRAMP1, AL049840.4, SNORA16A, ENSG00000229766, AL158151.3, ART5, RRAGB, POLA2, AL137802.2, RNU1-108P, ZNF460,
MINDY2, ADCK1, VPS25, LINC00957, ENSG00000223506, TMBIM4, POC1A, AL161785.2, EIF2D, CAPN7, BAZ2B, NFKBIE, HIF1AN, POLR2H, MTBP, HACD3, CERS5, UXS1, CNBP, PTK7, SDK1-AS1, CKB, STAC2, ENSG00000226133, AC010531.7,
ENSG00000259370, PTCH1, METTL23, C3orf36, ENSG00000275674, RNF187, MALAT1, EIF1AD, KLHL29, ENSG00000251477, PLPPR2, ADORA1, LINC02572, GTF3C2-AS2, MIR3189, PGAP2, GTF2H3, ZBED3-AS1, WT1-AS, LOC93463, ING5, CSE1L-DT, SULT2B1, GRPR, NTN5,
WDR26, TSNAXIP1, NOX5, PELO, TMPRSS3, CHD1L, TBC1D8-AS1, H3C10, HNRNPF, AUH, PDIK1L, RBBP7, HOXB-AS1, TNFAIP6, SLC24A2, PPP2CA, LRP6, ENSG00000225975, RUVBL2, USP48, CPNE3, ZNF529-AS1, SLC39A14, TMPPE, AC096745.2,
EIF3H, NDRG3, ILRUN, PCED1B, GSTCD, CD37, ENSG00000244313, TMEM94, SPG11, CEACAM19, ENSG00000280852, FAM220A, ZFX, IRGQ, ZNF56P, ENSG00000227803, SORBS1, ENSG00000272166, ENSG00000255145, RN7SKP204, STK10, ADPGK-AS1, XRCC4, NOP16, GTPBP3,
IFT20, MIR543, ENSG00000276556, ZNF606-AS1, MYO3B, NDUFB6, AC051619.6, TAS2R1, LINC01581, MAN1B1, ASL, NFIA, FZD2, AKAP1-DT, SYT6, ZNF235, TMUB2, HADHA, SMIM30, MXRA7, NBEAL2, URGCP, VWA8, ETHE1, AC020659.2,
RNF138, PLK1, PPME1, TMEM135, ENSG00000276763, AL033539.1, WDPCP, ACOX3, TMEM51, HR, GNPNAT1, PIP4P2, AC016877.3, DMAC2L, FGFRL1, RAB11FIP3, LINC00173, SEPTIN7P2, TUBA1A, VAMP7, TMEM267, ENSG00000278922, AHCY, S1PR2, SLC5A3,
DDA1, WDR54, MTAP, FMR1, DDX54, BCL9, AC084018.2, SPRTN, ENSG00000269054, HES6, ATG12, ENSG00000271536, LOC105373888, CWC25, GPR180, ST6GAL1, AC008875.1, AL359636.1, PLCXD2, UFSP1, SKIC8, RIBC1, ESRRG, ZFYVE26, RPL7L1,
NUP50-DT, ENSG00000267280, IQCN, RTN4, LINC03011, ENSG00000283557, PEX2, ZFAND6, TDRKH, PPP1CA, ENSG00000272967, RPL17, COX8A, MIR223HG, GCA, LIMS1, HAUS3, SRM, OSGIN2, SMAD2, CREB3L4, DYRK1B, MIR3678, ZNF3, CALM1,
ANKRD44, HPCA, MT-TW, GMEB2, SYTL2, ENSG00000253111, DYNLL2-DT, H2AZ1, CTH, NUDT21, DDX31, TIMM29, NAP1L1, DNA2, RANBP10, PPP2R5D, RBM47, ENSG00000224418, PCGF1, EXOC3L1, FLRT2, ENSG00000231369, NUCLEOLIN, INPP4A, MFSD11,
SRGAP2C, LINC01366, MMACHC, UBE2D3, DCK, HEBP1, RBBP6, MTUS1, FAU, LPCAT4, C17orf100, SVBP, ARMC2, CAST, TTLL4, AARS2, RNF44, ENSG00000255606, POSTN, AC007922.1, ENTPD1-AS1, CDNF, BORCS7, PCTP, IFT70B,
MAP3K14, MAN2B2, FAM86B3P, FOXM1, MEX3A, PRDM10-DT, AL392083.1, SPIDR, RASL11B, DERL2, AC092431.1, PIK3R1, ZNRF3, PHF24, ENSG00000232894, TAX1BP1-AS1, PIH1D2, AL603840.1, RAB22A, AL161729.2, CES2, AC134772.1, PSD2-AS1, ENSG00000253912, BBIP1,
MIR4291, HIVEP2, DNAJC17, TRIM62, CD101-AS1, SPAM1, APOO, SPECC1-DT, LOC124904411, AC009097.4, AL161669.3, FGF7, CFAP161, H2BC10, AC010271.2, MBNL3, CAVIN3, PPP5D1P, HADH, LOC124904048, FBXL19-AS1, MTR, CATSPER2P1, AL022157.1, DDX55,
RNU2-17P, C8orf48, ENSG00000258728, AMER1, ARHGAP15, ADAMTS7, ELAVL2, ENSG00000274086, ZNF436, WDR5, MMP16, HSD17B4, NAT10, GALNT2, BAZ2B-AS1, CDC42SE1, LMNA, OSBPL5, AC114814.1, PLIN2, MAP3K9, CORO1B, DYNLL1, FARSB, ANP32B,
AOPEP, RN7SL863P, EPPK1, POFUT4, ENSG00000251151, AL121761.1, TPGS1, GJD3, FAM133B, SLC25A14, TMEM106C, OR51E1, OGN, M1AP, PFDN4, TRMT44, ILF3, ENSG00000273331, RNY3, ZNF394, ENSG00000229947, AMZ2P1, TM7SF3, GLYCTK, AC008764.7,
THRAP3, RNU5E-6P, GRHL3, ENSG00000278382, ENSG00000227702, ENSG00000224467, OTUB1, FLVCR1-DT, HLF, H3-3B, LINC03062, ABCC5, RPS27, ENSG00000239203, DTD2, APCDD1L-DT, TMEM72-AS1, ZNF597, PCOTH, MT-ND5, TNFRSF21, YDJC, TRAPPC2, AKR7A2, SMOC2,
LOC102723324, ACCS, MMS22L, CFAP99, SKAP2, SNX11, TGFBR3, FHL3, AC027801.1, GIMAP1, MIR4634, LOC105370047, APPL1, ECHDC1, MTHFD1, ENSG00000226862, PPP1CB, GSX1, ENSG00000251396, GFRA2, ENSG00000281635, TUBB2BP1, AC009743.1, TIPARP, ZNF658,
AL390856.1, ENSG00000277782, ENSG00000257488, TOP3A, CC2D1A, AC011479.3, ARHGEF2, KRTAP5-14P, ACSS1, MXI1, FMC1, H4C16, EHD1, TNFSF10, RBM5, ACTR1B, SPAG1, SLIRP, ENSG00000258674, TTC12-DT, SERPINB9, ENSG00000275630, ENSG00000243027, FNDC3A, TTC7A,
ZNF474, TBL1XR1, LRRC47, CDK1, SLC44A3-AS1, AC008663.1, DNAJC2, MTHFD2L, ENSG00000255121, CCDC157, ENSG00000229875, AFG2B, MARCHF3, ENSG00000235354, ACP3, AC134682.1, SUGT1-DT, CCT2, RGS17, RCN2, AGO3, CNOT10, RPL7P52, GET4, HIGD2B,
ENSG00000267426, DOCK2, TEX38, FAM86C1P, WDR20, RBM12, TYK2, ENSG00000239899, ENSG00000188223, KIAA0232, SAMHD1, DCP2, TP53TG1, CHN1, ZNF528, EMD, PGLS, DCAF17, ENSG00000259564, EFNB2, AP001412.1, MED14, LAMC1, NREP, RAB29,
FBXL12, MIR4278, ENSG00000230777, JAGN1, TNS3, PELATON, HIPK3, UBE2Q2, POLQ, RN7SKP114, LINC02833, TSPAN15, IFNGR2, ENSG00000251123, SNORA38, PTBP3, TAOK2, ZNF33B, KLF15, SOCS5, CCDC30, AL589765.5, TMEM170B, KTN1-AS1, RPS25,
FA2H, NAAA, RTN2, BCAP29, SEMA6A-AS2, UBE2E2, MT1X, RN7SL65P, RPS14P10, EIF3E, STOML1, TRIOBP, ZFP2, H1-2, AGAP1, AC010336.1, HEBP2, FBXL8, AL357033.3, SEL1L, FNBP1, OST4, LITAF, OXNAD1, AC012358.3,
UBA2, AC097358.2, USP6NL, AC009127.1, TONSL, CHTF8, PNKD, TSN, AFAP1, CAMKK1, COL6A4P1, RND2, IFI27L1, ERBB4, PMS1, ENSG00000272384, SORL1, DNAJC5G, ENSG00000268053, SYNM, TENT5C, C1QTNF3, RNU1-23P, HIP1, QSER1,
GNAI2, AP3D1, YIPF1, C1QTNF1, DCPH1, RNU6ATAC42P, FNTA, ETS2, RBPMS-AS1, EXOC1, CLDN24, MT-TR, AC079305.3, OGDH, ENSG00000279600, CMIP, MRNIP-DT, ENSG00000253329, ABL2, BAG1, NMI, AMIGO2, SPRED2, TECPR2, LDHBP3,
FLAD1, RPSA, ENSG00000259356, EFCAB7, ENSG00000237753, RNA5SP195, SLC26A4, FLNC-AS1, DCLK1, PALB2, TOPORS, ESYT1, IFT52, CBLB, MED15, LIN7C, GLI1, ENSG00000234062, ENSG00000223503, SLC7A15P, ITGB1BP1, AL355001.1, PSORS1C1, PSAPL1, ENSG00000223475
